Organism: Arabidopsis thaliana
Source: Plant Cistrome DAP-seq (O'Malley et al. 2016) (part 2 of 3)
Assay: DAP-seq on native, methylated leaf genomic DNA
Peaks: 17545
Target rule: peak summit from 1,000 bp upstream to 200 bp downstream of the gene start

Genes with a peak near their start, continued:
AT3G06150, AT3G06200, AT3G06220, AT3G06270, AT3G06410, AT3G06620, AT3G06665, AT3G06750, AT3G06770, AT3G06890, AT3G06990, AT3G07000, AT3G07025, AT3G07070, AT3G07090, AT3G07170, AT3G07200, AT3G07270, AT3G07320, AT3G07568, AT3G07640, AT3G07660, AT3G07670, AT3G07820, AT3G07840,
AT3G07870, AT3G07920, AT3G07930, AT3G07940, AT3G07950, AT3G08000, AT3G08600, AT3G08610, AT3G08620, AT3G08750, AT3G08943, AT3G08947, AT3G09100, AT3G09160, AT3G09250, AT3G09280, AT3G09440, AT3G09540, AT3G09550, AT3G09570, AT3G09870, AT3G09980, AT3G10040, AT3G10060, AT3G10080,
AT3G10116, AT3G10260, AT3G10310, AT3G10470, AT3G10540, AT3G10590, AT3G10770, AT3G10780, AT3G10840, AT3G10845, AT3G10880, AT3G10900, AT3G10930, AT3G10980, AT3G11130, AT3G11150, AT3G11210, AT3G11300, AT3G11310, AT3G11370, AT3G11395, AT3G11591, AT3G11680, AT3G11690, AT3G11740,
AT3G11760, AT3G11810, AT3G11850, AT3G11950, AT3G11960, AT3G12020, AT3G12150, AT3G12180, AT3G12340, AT3G12410, AT3G12430, AT3G12470, AT3G12620, AT3G12640, AT3G12730, AT3G12775, AT3G12840, AT3G12915, AT3G12970, AT3G12977, AT3G13040, AT3G13061, AT3G13062, AT3G13226, AT3G13228,
AT3G13370, AT3G13403, AT3G13404, AT3G13433, AT3G13500, AT3G13600, AT3G13630, AT3G13670, AT3G13700, AT3G13780, AT3G13800, AT3G14100, AT3G14172, AT3G14200, AT3G14205, AT3G14220, AT3G14240, AT3G14320, AT3G14360, AT3G14380, AT3G14390, AT3G14475, AT3G14480, AT3G14560, AT3G14700,
AT3G14780, AT3G14820, AT3G14880, AT3G14890, AT3G15070, AT3G15080, AT3G15115, AT3G15200, AT3G15300, AT3G15395, AT3G15440, AT3G15450, AT3G15480, AT3G15490, AT3G15548, AT3G15570, AT3G15720, AT3G15760, AT3G15780, AT3G15890, AT3G15900, AT3G15909, AT3G15910, AT3G15940, AT3G15980,
AT3G16020, AT3G16060, AT3G16117, AT3G16120, AT3G16180, AT3G16210, AT3G16280, AT3G16370, AT3G16432, AT3G16530, AT3G16560, AT3G16565, AT3G16700, AT3G16750, AT3G16760, AT3G16820, AT3G16840, AT3G16895, AT3G16900, AT3G16930, AT3G17090, AT3G17100, AT3G17120, AT3G17140, AT3G17152,
AT3G17155, AT3G17160, AT3G17250, AT3G17265, AT3G17350, AT3G17500, AT3G17540, AT3G17550, AT3G17560, AT3G17570, AT3G17680, AT3G17710, AT3G17740, AT3G17750, AT3G17800, AT3G18020, AT3G18050, AT3G18230, AT3G18291, AT3G18295, AT3G18300, AT3G18330, AT3G18450, AT3G18500, AT3G18560,
AT3G18600, AT3G18640, AT3G18700, AT3G18760, AT3G18770, AT3G18900, AT3G19010, AT3G19020, AT3G19055, AT3G19080, AT3G19100, AT3G19184, AT3G19340, AT3G19460, AT3G19530, AT3G19540, AT3G19550, AT3G19610, AT3G19680, AT3G19850, AT3G19880, AT3G19900, AT3G20155, AT3G20340, AT3G20350,
AT3G20365, AT3G20370, AT3G20450, AT3G20460, AT3G20490, AT3G20590, AT3G20800, AT3G20920, AT3G20930, AT3G21100, AT3G21120, AT3G21170, AT3G21215, AT3G21338, AT3G21340, AT3G21465, AT3G21480, AT3G21540, AT3G21570, AT3G21610, AT3G21620, AT3G21690, AT3G21770, AT3G21805, AT3G21945,
AT3G21960, AT3G22020, AT3G22060, AT3G22070, AT3G22100, AT3G22104, AT3G22121, AT3G22142, AT3G22180, AT3G22220, AT3G22260, AT3G22270, AT3G22275, AT3G22421, AT3G22540, AT3G22570, AT3G22690, AT3G22700, AT3G22750, AT3G22770, AT3G22810, AT3G22845, AT3G23145, AT3G23160, AT3G23170,
AT3G23175, AT3G23180, AT3G23200, AT3G23255, AT3G23300, AT3G23510, AT3G23540, AT3G23550, AT3G23605, AT3G23650, AT3G23870, AT3G23880, AT3G23940, AT3G24020, AT3G24065, AT3G24120, AT3G24130, AT3G24210, AT3G24216, AT3G24420, AT3G24465, AT3G24480, AT3G24513, AT3G24610, AT3G24690,
AT3G24700, AT3G24715, AT3G24760, AT3G24790, AT3G25080, AT3G25090, AT3G25160, AT3G25190, AT3G25200, AT3G25210, AT3G25290, AT3G25430, AT3G25480, AT3G25490, AT3G25545, AT3G25577, AT3G25580, AT3G25590, AT3G25610, AT3G25640, AT3G25670, AT3G25680, AT3G25700, AT3G25719, AT3G25720,
AT3G25727, AT3G25795, AT3G25805, AT3G25810, AT3G25855, AT3G25870, AT3G25970, AT3G26000, AT3G26020, AT3G26050, AT3G26100, AT3G26110, AT3G26115, AT3G26240, AT3G26440, AT3G26445, AT3G26450, AT3G26460, AT3G26470, AT3G26511, AT3G26561, AT3G26590, AT3G26612, AT3G26700, AT3G26720,
AT3G26742, AT3G26760, AT3G26850, AT3G26880, AT3G26890, AT3G26934, AT3G26935, AT3G26950, AT3G27090, AT3G27100, AT3G27140, AT3G27180, AT3G27250, AT3G27320, AT3G27330, AT3G27340, AT3G27350, AT3G27390, AT3G27415, AT3G27425, AT3G27480, AT3G27490, AT3G27570, AT3G27610, AT3G27630,
AT3G27640, AT3G27680, AT3G27770, AT3G27809, AT3G27870, AT3G27900, AT3G27968, AT3G27970, AT3G27990, AT3G28020, AT3G28216, AT3G28220, AT3G28310, AT3G28370, AT3G28420, AT3G28450, AT3G28490, AT3G28510, AT3G28530, AT3G28560, AT3G28590, AT3G28690, AT3G28710, AT3G28760, AT3G28770,
AT3G28810, AT3G28820, AT3G28830, AT3G28850, AT3G28900, AT3G28980, AT3G29000, AT3G29034, AT3G29060, AT3G29070, AT3G29170, AT3G29560, AT3G29580, AT3G29636, AT3G29680, AT3G29760, AT3G30200, AT3G30300, AT3G30391, AT3G30730, AT3G30778, AT3G31401, AT3G31430, AT3G32036, AT3G32047,
AT3G32130, AT3G32940, AT3G42130, AT3G42155, AT3G42160, AT3G42570, AT3G42725, AT3G42770, AT3G42800, AT3G42830, AT3G42850, AT3G42860, AT3G42870, AT3G42970, AT3G43110, AT3G43180, AT3G43220, AT3G43420, AT3G43431, AT3G43470, AT3G43490, AT3G43540, AT3G43580, AT3G43660, AT3G43670,
AT3G43710, AT3G43722, AT3G43740, AT3G43750, AT3G43833, AT3G43850, AT3G43880, AT3G43930, AT3G43990, AT3G44006, AT3G44010, AT3G44020, AT3G44091, AT3G44140, AT3G44150, AT3G44160, AT3G44280, AT3G44370, AT3G44428, AT3G44430, AT3G44510, AT3G44710, AT3G44718, AT3G44800, AT3G44805,
AT3G44820, AT3G44830, AT3G44940, AT3G44955, AT3G44960, AT3G45070, AT3G45080, AT3G45190, AT3G45200, AT3G45242, AT3G45243, AT3G45245, AT3G45252, AT3G45275, AT3G45285, AT3G45310, AT3G45320, AT3G45400, AT3G45460, AT3G45490, AT3G45500, AT3G45525, AT3G45530, AT3G45555, AT3G45570,
AT3G45620, AT3G45750, AT3G45770, AT3G45880, AT3G45900, AT3G45950, AT3G45955, AT3G45965, AT3G46080, AT3G46110, AT3G46206, AT3G46260, AT3G46310, AT3G46360, AT3G46370, AT3G46390, AT3G46400, AT3G46430, AT3G46480, AT3G46570, AT3G46600, AT3G46630, AT3G46680, AT3G46700, AT3G46850,
AT3G46860, AT3G46910, AT3G46920, AT3G46930, AT3G46990, AT3G47040, AT3G47050, AT3G47160, AT3G47180, AT3G47200, AT3G47295, AT3G47341, AT3G47530, AT3G47580, AT3G47800, AT3G47910, AT3G47920, AT3G48060, AT3G48205, AT3G48208, AT3G48210, AT3G48275, AT3G48450, AT3G48460, AT3G48540,
AT3G48550, AT3G48570, AT3G48620, AT3G48640, AT3G48745, AT3G48760, AT3G48940, AT3G49040, AT3G49060, AT3G49200, AT3G49210, AT3G49220, AT3G49305, AT3G49307, AT3G49340, AT3G49350, AT3G49370, AT3G49440, AT3G49480, AT3G49645, AT3G49710, AT3G49770, AT3G49790, AT3G49796, AT3G49810,
AT3G49830, AT3G49980, AT3G50040, AT3G50050, AT3G50090, AT3G50150, AT3G50160, AT3G50180, AT3G50210, AT3G50340, AT3G50370, AT3G50505, AT3G50550, AT3G50570, AT3G50580, AT3G50590, AT3G50610, AT3G50650, AT3G50651, AT3G50690, AT3G50695, AT3G50764, AT3G50800, AT3G50910, AT3G50925,
AT3G51075, AT3G51100, AT3G51110, AT3G51120, AT3G51130, AT3G51150, AT3G51171, AT3G51210, AT3G51360, AT3G51410, AT3G51620, AT3G51660, AT3G51750, AT3G51950, AT3G52030, AT3G52100, AT3G52105, AT3G52240, AT3G52250, AT3G52285, AT3G52360, AT3G52470, AT3G52520, AT3G52550, AT3G52620,
AT3G52640, AT3G52660, AT3G52700, AT3G52740, AT3G52742, AT3G52870, AT3G52920, AT3G52955, AT3G52990, AT3G53010, AT3G53070, AT3G53075, AT3G53270, AT3G53310, AT3G53342, AT3G53550, AT3G53680, AT3G53775, AT3G53830, AT3G53850, AT3G53940, AT3G53950, AT3G53960, AT3G54040, AT3G54070,
AT3G54080, AT3G54200, AT3G54310, AT3G54390, AT3G54410, AT3G54450, AT3G54470, AT3G54570, AT3G54730, AT3G54760, AT3G54780, AT3G54800, AT3G54925, AT3G55050, AT3G55060, AT3G55070, AT3G55490, AT3G55573, AT3G55580, AT3G55590, AT3G55650, AT3G55677, AT3G55680, AT3G55690, AT3G55710,
AT3G55720, AT3G55840, AT3G55890, AT3G55930, AT3G55940, AT3G56080, AT3G56085, AT3G56320, AT3G56330, AT3G56370, AT3G56408, AT3G56540, AT3G56550, AT3G56600, AT3G56740, AT3G56760, AT3G56770, AT3G56780, AT3G56930, AT3G57010, AT3G57120, AT3G57160, AT3G57380, AT3G57490, AT3G57500,
AT3G57590, AT3G57600, AT3G57630, AT3G57880, AT3G57890, AT3G57970, AT3G57980, AT3G57990, AT3G58035, AT3G58060, AT3G58240, AT3G58360, AT3G58510, AT3G58590, AT3G58760, AT3G58770, AT3G59070, AT3G59150, AT3G59170, AT3G59200, AT3G59240, AT3G59250, AT3G59260, AT3G59300, AT3G59340,
AT3G59350, AT3G59370, AT3G59455, AT3G59460, AT3G59480, AT3G59510, AT3G59580, AT3G59590, AT3G59620, AT3G59650, AT3G59765, AT3G59890, AT3G59926, AT3G60090, AT3G60110, AT3G60210, AT3G60270, AT3G60320, AT3G60580, AT3G60590, AT3G60680, AT3G60850, AT3G61010, AT3G61111, AT3G61113,
AT3G61118, AT3G61160, AT3G61170, AT3G61200, AT3G61290, AT3G61420, AT3G61660, AT3G61700, AT3G61826, AT3G61827, AT3G61840, AT3G61960, AT3G62010, AT3G62040, AT3G62060, AT3G62097, AT3G62160, AT3G62180, AT3G62190, AT3G62336, AT3G62499, AT3G62500, AT3G62530, AT3G62580, AT3G62630,
AT3G62870, AT3G62940, AT3G62950, AT3G62988, AT3G62990, AT3G66652, AT4G00070, AT4G00130, AT4G00200, AT4G00250, AT4G00270, AT4G00290, AT4G00300, AT4G00320, AT4G00420, AT4G00530, AT4G00560, AT4G00651, AT4G00870, AT4G00872, AT4G00880, AT4G00890, AT4G00920, AT4G00955, AT4G00960,
AT4G01000, AT4G01020, AT4G01140, AT4G01150, AT4G01240, AT4G01575, AT4G01580, AT4G01610, AT4G01920, AT4G02010, AT4G02055, AT4G02100, AT4G02170, AT4G02325, AT4G02340, AT4G02530, AT4G02690, AT4G02820, AT4G02840, AT4G02910, AT4G02920, AT4G02930, AT4G02950, AT4G03030, AT4G03200,
AT4G03420, AT4G03580, AT4G03590, AT4G03600, AT4G03610, AT4G03811, AT4G04078, AT4G04320, AT4G04340, AT4G04460, AT4G04580, AT4G04630, AT4G04730, AT4G04745, AT4G04750, AT4G04775, AT4G04925, AT4G04985, AT4G04990, AT4G05018, AT4G05136, AT4G05150, AT4G05170, AT4G05523, AT4G05630,
AT4G06536, AT4G06598, AT4G06676, AT4G06744, AT4G07390, AT4G07408, AT4G07786, AT4G07825, AT4G07950, AT4G08025, AT4G08039, AT4G08170, AT4G08176, AT4G08230, AT4G08267, AT4G08330, AT4G08345, AT4G08406, AT4G08450, AT4G08460, AT4G08485, AT4G08530, AT4G08550, AT4G08570, AT4G08670,
AT4G08690, AT4G08780, AT4G08790, AT4G08800, AT4G08869, AT4G08876, AT4G08949, AT4G08967, AT4G09060, AT4G09070, AT4G09150, AT4G09170, AT4G09190, AT4G09340, AT4G09520, AT4G09560, AT4G09640, AT4G09780, AT4G09784, AT4G09830, AT4G09890, AT4G10030, AT4G10060, AT4G10112, AT4G10160,
AT4G10200, AT4G10220, AT4G10230, AT4G10265, AT4G10270, AT4G10320, AT4G10360, AT4G10370, AT4G10440, AT4G10470, AT4G10480, AT4G10507, AT4G10613, AT4G10630, AT4G10680, AT4G10730, AT4G10820, AT4G10895, AT4G10955, AT4G10970, AT4G11170, AT4G11190, AT4G11230, AT4G11270, AT4G11300,
AT4G11310, AT4G11320, AT4G11350, AT4G11440, AT4G11521, AT4G11750, AT4G11790, AT4G11800, AT4G11940, AT4G11970, AT4G12000, AT4G12060, AT4G12130, AT4G12360, AT4G12370, AT4G12382, AT4G12405, AT4G12410, AT4G12432, AT4G12530, AT4G12617, AT4G12650, AT4G12690, AT4G12790, AT4G12820,
AT4G12825, AT4G12830, AT4G12870, AT4G12890, AT4G12900, AT4G12940, AT4G13000, AT4G13010, AT4G13060, AT4G13170, AT4G13190, AT4G13230, AT4G13245, AT4G13261, AT4G13265, AT4G13266, AT4G13270, AT4G13320, AT4G13330, AT4G13530, AT4G13575, AT4G13590, AT4G13620, AT4G13630, AT4G13730,
AT4G13780, AT4G13800, AT4G13885, AT4G13918, AT4G13970, AT4G14020, AT4G14060, AT4G14104, AT4G14105, AT4G14160, AT4G14200, AT4G14240, AT4G14250, AT4G14251, AT4G14276, AT4G14301, AT4G14350, AT4G14358, AT4G14370, AT4G14403, AT4G14620, AT4G14622, AT4G14650, AT4G14720, AT4G14740,
AT4G14746, AT4G14780, AT4G14805, AT4G14810, AT4G14820, AT4G14900, AT4G14920, AT4G14930, AT4G14990, AT4G15000, AT4G15053, AT4G15080, AT4G15160, AT4G15270, AT4G15430, AT4G15460, AT4G15470, AT4G15563, AT4G15610, AT4G15640, AT4G15650, AT4G15680, AT4G15690, AT4G15720, AT4G15790,
AT4G15975, AT4G15980, AT4G16000, AT4G16024, AT4G16045, AT4G16100, AT4G16146, AT4G16150, AT4G16200, AT4G16235, AT4G16460, AT4G16580, AT4G16630, AT4G16640, AT4G16720, AT4G16745, AT4G16748, AT4G16770, AT4G16790, AT4G16807, AT4G16810, AT4G16830, AT4G16850, AT4G17270, AT4G17280,
AT4G17486, AT4G17505, AT4G17520, AT4G17680, AT4G17850, AT4G17860, AT4G17900, AT4G17990, AT4G18000, AT4G18060, AT4G18070, AT4G18100, AT4G18110, AT4G18150, AT4G18250, AT4G18310, AT4G18340, AT4G18380, AT4G18440, AT4G18500, AT4G18680, AT4G18720, AT4G18820, AT4G18823, AT4G18975,
AT4G19110, AT4G19112, AT4G19160, AT4G19200, AT4G19240, AT4G19360, AT4G19410, AT4G19430, AT4G19480, AT4G19510, AT4G19530, AT4G19670, AT4G19760, AT4G19950, AT4G20040, AT4G20250, AT4G20460, AT4G20470, AT4G20770, AT4G20800, AT4G20830, AT4G20880, AT4G21060, AT4G21216, AT4G21250,
AT4G21570, AT4G21660, AT4G21700, AT4G21865, AT4G21895, AT4G21902, AT4G21920, AT4G22060, AT4G22170, AT4G22190, AT4G22212, AT4G22214, AT4G22233, AT4G22235, AT4G22350, AT4G22360, AT4G22470, AT4G22485, AT4G22490, AT4G22635, AT4G22650, AT4G22750, AT4G22770, AT4G22785, AT4G22790,
AT4G22820, AT4G23030, AT4G23040, AT4G23050, AT4G23090, AT4G23110, AT4G23370, AT4G23390, AT4G23420, AT4G23490, AT4G23493, AT4G23500, AT4G23620, AT4G23670, AT4G23730, AT4G23770, AT4G23870, AT4G24026, AT4G24050, AT4G24204, AT4G24350, AT4G24565, AT4G24590, AT4G24630, AT4G24700,
AT4G24760, AT4G24780, AT4G24790, AT4G24820, AT4G25030, AT4G25040, AT4G25225, AT4G25250, AT4G25315, AT4G25320, AT4G25600, AT4G25610, AT4G25620, AT4G25690, AT4G25692, AT4G25800, AT4G25870, AT4G25885, AT4G25930, AT4G25940, AT4G26010, AT4G26020, AT4G26030, AT4G26210, AT4G26255,
AT4G26280, AT4G26310, AT4G26370, AT4G26375, AT4G26385, AT4G26390, AT4G26470, AT4G26490, AT4G26555, AT4G26650, AT4G26710, AT4G26920, AT4G26940, AT4G26950, AT4G27240, AT4G27350, AT4G27360, AT4G27450, AT4G27620, AT4G27680, AT4G27700, AT4G27740, AT4G27745, AT4G27850, AT4G27875,
AT4G27930, AT4G28000, AT4G28020, AT4G28080, AT4G28240, AT4G28310, AT4G28564, AT4G28570, AT4G28690, AT4G28706, AT4G28811, AT4G28940, AT4G29100, AT4G29103, AT4G29200, AT4G29310, AT4G29440, AT4G29654, AT4G29710, AT4G29735, AT4G29750, AT4G29780, AT4G29930, AT4G29950, AT4G29970,
AT4G30020, AT4G30040, AT4G30060, AT4G30090, AT4G30130, AT4G30260, AT4G30350, AT4G30410, AT4G30770, AT4G31020, AT4G31110, AT4G31130, AT4G31170, AT4G31180, AT4G31196, AT4G31270, AT4G31290, AT4G31320, AT4G31330, AT4G31350, AT4G31408, AT4G31410, AT4G31450, AT4G31620, AT4G31630,
AT4G31640, AT4G31680, AT4G31880, AT4G31890, AT4G31960, AT4G32020, AT4G32030, AT4G32090, AT4G32100, AT4G32105, AT4G32110, AT4G32140, AT4G32240, AT4G32330, AT4G32340, AT4G32342, AT4G32350, AT4G32480, AT4G32510, AT4G32630, AT4G32640, AT4G32750, AT4G32760, AT4G32780, AT4G32920,
AT4G32970, AT4G33070, AT4G33110, AT4G33150, AT4G33160, AT4G33180, AT4G33440, AT4G33700, AT4G33740, AT4G33770, AT4G33830, AT4G33840, AT4G33860, AT4G33870, AT4G33905, AT4G33920, AT4G33930, AT4G33940, AT4G33960, AT4G33970, AT4G33980, AT4G34290, AT4G34310, AT4G34320, AT4G34360,
AT4G34380, AT4G34420, AT4G34500, AT4G34560, AT4G34588, AT4G34630, AT4G34690, AT4G34695, AT4G34750, AT4G34910, AT4G34950, AT4G35070, AT4G35120, AT4G35240, AT4G35270, AT4G35320, AT4G35335, AT4G35670, AT4G35733, AT4G35985, AT4G35987, AT4G36120, AT4G36130, AT4G36180, AT4G36190,
AT4G36195, AT4G36245, AT4G36370, AT4G36460, AT4G36500, AT4G36520, AT4G36560, AT4G36580, AT4G36590, AT4G36600, AT4G36610, AT4G36790, AT4G36860, AT4G36970, AT4G36980, AT4G37030, AT4G37080, AT4G37090, AT4G37100, AT4G37180, AT4G37240, AT4G37250, AT4G37280, AT4G37409, AT4G37420,
AT4G37480, AT4G37520, AT4G37530, AT4G37550, AT4G37810, AT4G37850, AT4G37880, AT4G38070, AT4G38480, AT4G38520, AT4G38900, AT4G38940, AT4G38950, AT4G38980, AT4G39050, AT4G39110, AT4G39290, AT4G39300, AT4G39380, AT4G39550, AT4G39580, AT4G39600, AT4G39670, AT4G39672, AT4G39745,
AT4G39820, AT4G39830, AT4G39840, AT4G39860, AT4G39930, AT4G39970, AT4G40000, AT5G01030, AT5G01070, AT5G01075, AT5G01090, AT5G01170, AT5G01200, AT5G01215, AT5G01280, AT5G01290, AT5G01300, AT5G01320, AT5G01390, AT5G01542, AT5G01670, AT5G01720, AT5G01750, AT5G01760, AT5G01849,
AT5G01850, AT5G01860, AT5G01890, AT5G01910, AT5G02090, AT5G02180, AT5G02220, AT5G02240, AT5G02330, AT5G02350, AT5G02420, AT5G02430, AT5G02480, AT5G02530, AT5G02550, AT5G02570, AT5G02610, AT5G02640, AT5G02670, AT5G02680, AT5G02730, AT5G02740, AT5G02910, AT5G03020, AT5G03030,
AT5G03050, AT5G03130, AT5G03180, AT5G03250, AT5G03330, AT5G03430, AT5G03510, AT5G03580, AT5G03590, AT5G03775, AT5G03820, AT5G03830, AT5G03850, AT5G03970, AT5G04045, AT5G04120, AT5G04250, AT5G04347, AT5G04350, AT5G04380, AT5G04390, AT5G04440, AT5G04520, AT5G04550, AT5G04730,
AT5G04750, AT5G04760, AT5G04780, AT5G04830, AT5G04840, AT5G05020, AT5G05030, AT5G05040, AT5G05060, AT5G05070, AT5G05090, AT5G05110, AT5G05190, AT5G05250, AT5G05280, AT5G05282, AT5G05300, AT5G05310, AT5G05330, AT5G05360, AT5G05450, AT5G05790, AT5G05795, AT5G05830, AT5G05840,
AT5G05985, AT5G06020, AT5G06040, AT5G06043, AT5G06060, AT5G06560, AT5G06630, AT5G06660, AT5G06685, AT5G06730, AT5G06750, AT5G06755, AT5G06770, AT5G06790, AT5G06930, AT5G07020, AT5G07150, AT5G07310, AT5G07322, AT5G07400, AT5G07410, AT5G07430, AT5G07580, AT5G07625, AT5G07630,
AT5G07650, AT5G07790, AT5G07800, AT5G08139, AT5G08180, AT5G08200, AT5G08240, AT5G08305, AT5G08430, AT5G08630, AT5G08750, AT5G08760, AT5G09210, AT5G09345, AT5G09370, AT5G09460, AT5G09461, AT5G09462, AT5G09463, AT5G09490, AT5G09560, AT5G09630, AT5G09710, AT5G09711, AT5G09800,
AT5G09820, AT5G09876, AT5G09880, AT5G09960, AT5G10010, AT5G10020, AT5G10060, AT5G10210, AT5G10340, AT5G10605, AT5G10625, AT5G10630, AT5G10650, AT5G10750, AT5G10760, AT5G10890, AT5G10960, AT5G11070, AT5G11130, AT5G11220, AT5G11310, AT5G11360, AT5G11370, AT5G11460, AT5G11850,
AT5G11910, AT5G11960, AT5G12000, AT5G12060, AT5G12260, AT5G12340, AT5G12350, AT5G12900, AT5G12910, AT5G12980, AT5G13030, AT5G13090, AT5G13181, AT5G13250, AT5G13260, AT5G13360, AT5G13370, AT5G13430, AT5G13440, AT5G13520, AT5G13560, AT5G13590, AT5G13600, AT5G13810, AT5G13825,
AT5G13830, AT5G13950, AT5G14350, AT5G14440, AT5G14450, AT5G14500, AT5G14510, AT5G14700, AT5G14720, AT5G14790, AT5G14850, AT5G14860, AT5G14880, AT5G14940, AT5G14995, AT5G15030, AT5G15050, AT5G15120, AT5G15200, AT5G15270, AT5G15320, AT5G15420, AT5G15430, AT5G15680, AT5G15700,
AT5G15710, AT5G15740, AT5G15790, AT5G15910, AT5G16030, AT5G16070, AT5G16110, AT5G16120, AT5G16140, AT5G16460, AT5G16470, AT5G16567, AT5G16700, AT5G16720, AT5G16730, AT5G16870, AT5G16880, AT5G17010, AT5G17070, AT5G17180, AT5G17190, AT5G17360, AT5G17380, AT5G17390, AT5G17460,
AT5G17470, AT5G17540, AT5G17590, AT5G17720, AT5G17795, AT5G17930, AT5G18065, AT5G18220, AT5G18230, AT5G18245, AT5G18330, AT5G18350, AT5G18400, AT5G18403, AT5G18404, AT5G18407, AT5G18500, AT5G18550, AT5G18590, AT5G18640, AT5G18740, AT5G18780, AT5G18910, AT5G18920, AT5G18980,
AT5G19025, AT5G19070, AT5G19095, AT5G19172, AT5G19230, AT5G19240, AT5G19250, AT5G19480, AT5G19590, AT5G19630, AT5G19640, AT5G19700, AT5G19870, AT5G19875, AT5G19900, AT5G19920, AT5G20000, AT5G20030, AT5G20045, AT5G20050, AT5G20100, AT5G20200, AT5G20390, AT5G20400, AT5G20440,
AT5G20500, AT5G20600, AT5G20610, AT5G20640, AT5G20700, AT5G20810, AT5G20840, AT5G20860, AT5G20940, AT5G20950, AT5G21050, AT5G21080, AT5G21090, AT5G21125, AT5G21130, AT5G21222, AT5G21280, AT5G21950, AT5G21960, AT5G22050, AT5G22140, AT5G22150, AT5G22210, AT5G22310, AT5G22580,
AT5G22600, AT5G22608, AT5G22620, AT5G22730, AT5G22780, AT5G22820, AT5G22890, AT5G22990, AT5G23027, AT5G23035, AT5G23130, AT5G23160, AT5G23350, AT5G23380, AT5G23400, AT5G23405, AT5G23460, AT5G23550, AT5G23680, AT5G23690, AT5G23700, AT5G23710, AT5G23820, AT5G23870, AT5G24000,
AT5G24010, AT5G24165, AT5G24180, AT5G24190, AT5G24205, AT5G24206, AT5G24220, AT5G24260, AT5G24313, AT5G24318, AT5G24320, AT5G24355, AT5G24370, AT5G24430, AT5G24500, AT5G24570, AT5G24600, AT5G24610, AT5G24680, AT5G24690, AT5G24760, AT5G24830, AT5G24870, AT5G24880, AT5G24890,
AT5G25030, AT5G25040, AT5G25260, AT5G25270, AT5G25280, AT5G25310, AT5G25360, AT5G25422, AT5G25510, AT5G25520, AT5G25530, AT5G25590, AT5G25800, AT5G25820, AT5G25840, AT5G25920, AT5G25940, AT5G25960, AT5G25970, AT5G25990, AT5G26150, AT5G26160, AT5G26250, AT5G26270, AT5G26280,
AT5G26320, AT5G26330, AT5G26360, AT5G26610, AT5G26630, AT5G26673, AT5G26700, AT5G26717, AT5G26790, AT5G26840, AT5G26890, AT5G26970, AT5G26990, AT5G27140, AT5G27238, AT5G27330, AT5G27340, AT5G27370, AT5G27490, AT5G27495, AT5G27510, AT5G27690, AT5G27700, AT5G27730, AT5G27750,
AT5G27820, AT5G27850, AT5G27870, AT5G28050, AT5G28150, AT5G28237, AT5G28300, AT5G28400, AT5G28470, AT5G28491, AT5G28642, AT5G28824, AT5G28910, AT5G28919, AT5G28920, AT5G29560, AT5G29624, AT5G30490, AT5G30495, AT5G32440, AT5G32470, AT5G32613, AT5G34828, AT5G34882, AT5G34930,
AT5G35090, AT5G35160, AT5G35170, AT5G35200, AT5G35230, AT5G35370, AT5G35375, AT5G35405, AT5G35526, AT5G35560, AT5G35570, AT5G35580, AT5G35610, AT5G35680, AT5G35690, AT5G35695, AT5G35735, AT5G35830, AT5G35870, AT5G35930, AT5G35950, AT5G35960, AT5G35970, AT5G35995, AT5G36100,
AT5G36130, AT5G36200, AT5G36260, AT5G36290, AT5G36900, AT5G36925, AT5G36980, AT5G37000, AT5G37010, AT5G37030, AT5G37150, AT5G37310, AT5G37360, AT5G37440, AT5G37473, AT5G37474, AT5G37475, AT5G37480, AT5G37485, AT5G37490, AT5G37530, AT5G37550, AT5G37560, AT5G37620, AT5G37710,
AT5G37740, AT5G37795, AT5G37840, AT5G37890, AT5G37930, AT5G37940, AT5G37960, AT5G38005, AT5G38020, AT5G38090, AT5G38130, AT5G38180, AT5G38197, AT5G38200, AT5G38212, AT5G38220, AT5G38310, AT5G38320, AT5G38350, AT5G38378, AT5G38460, AT5G38490, AT5G38510, AT5G38520, AT5G38600,
AT5G38620, AT5G38690, AT5G38700, AT5G38750, AT5G38780, AT5G38790, AT5G38810, AT5G38820, AT5G38900, AT5G38905, AT5G38930, AT5G38960, AT5G39000, AT5G39024, AT5G39030, AT5G39220, AT5G39250, AT5G39330, AT5G39450, AT5G39470, AT5G39471, AT5G39493, AT5G39530, AT5G39560, AT5G39570,
AT5G39590, AT5G39600, AT5G39640, AT5G39645, AT5G39730, AT5G39850, AT5G39865, AT5G39870, AT5G39880, AT5G39900, AT5G40050, AT5G40060, AT5G40140, AT5G40270, AT5G40310, AT5G40340, AT5G40460, AT5G40490, AT5G40540, AT5G40600, AT5G40640, AT5G40700, AT5G40710, AT5G40945, AT5G40960,
AT5G40970, AT5G41050, AT5G41060, AT5G41110, AT5G41310, AT5G41320, AT5G41350, AT5G41390, AT5G41400, AT5G41420, AT5G41490, AT5G41550, AT5G41560, AT5G41605, AT5G41612, AT5G41630, AT5G41640, AT5G41650, AT5G41720, AT5G41800, AT5G41900, AT5G41940, AT5G41980, AT5G41992, AT5G42000,
AT5G42010, AT5G42070, AT5G42170, AT5G42200, AT5G42223, AT5G42232, AT5G42250, AT5G42310, AT5G42320, AT5G42350, AT5G42360, AT5G42420, AT5G42470, AT5G42510, AT5G42620, AT5G42635, AT5G42660, AT5G42670, AT5G42690, AT5G42760, AT5G42785, AT5G42860, AT5G42910, AT5G42940, AT5G42955,
AT5G43000, AT5G43066, AT5G43100, AT5G43150, AT5G43200, AT5G43210, AT5G43260, AT5G43390, AT5G43400, AT5G43530, AT5G43560, AT5G43640, AT5G43670, AT5G43695, AT5G43710, AT5G43830, AT5G43910, AT5G43920, AT5G44010, AT5G44020, AT5G44220, AT5G44230, AT5G44260, AT5G44286, AT5G44360,
AT5G44440, AT5G44495, AT5G44500, AT5G44520, AT5G44530, AT5G44550, AT5G44565, AT5G44630, AT5G44690, AT5G44705, AT5G44710, AT5G44730, AT5G44760, AT5G44820, AT5G44830, AT5G44840, AT5G44850, AT5G44860, AT5G44950, AT5G45000, AT5G45030, AT5G45120, AT5G45190, AT5G45220, AT5G45240,
AT5G45275, AT5G45280, AT5G45290, AT5G45350, AT5G45428, AT5G45430, AT5G45440, AT5G45450, AT5G45470, AT5G45475, AT5G45500, AT5G45510, AT5G45560, AT5G45590, AT5G45640, AT5G45790, AT5G45840, AT5G45850, AT5G45880, AT5G45960, AT5G45973, AT5G46130, AT5G46150, AT5G46160, AT5G46170,
AT5G46190, AT5G46200, AT5G46220, AT5G46230, AT5G46295, AT5G46310, AT5G46320, AT5G46325, AT5G46550, AT5G46560, AT5G46595, AT5G46600, AT5G46610, AT5G46620, AT5G46630, AT5G46650, AT5G46660, AT5G46710, AT5G46720, AT5G46840, AT5G46850, AT5G46910, AT5G46930, AT5G46970, AT5G46990,
AT5G47000, AT5G47020, AT5G47060, AT5G47070, AT5G47090, AT5G47160, AT5G47190, AT5G47306, AT5G47400, AT5G47590, AT5G47620, AT5G47830, AT5G47940, AT5G48050, AT5G48060, AT5G48130, AT5G48140, AT5G48175, AT5G48220, AT5G48270, AT5G48290, AT5G48310, AT5G48360, AT5G48370, AT5G48460

Regulon: AT3G06220 binding targets
Family: REM
Product: AP2/B3-like transcriptional factor family protein
GEO sample: GSM1925621
